Organism: Saccharomyces cerevisiae S288C
Source: Saccharomyces Genome Database phenotype annotations

Genes whose perturbation gives this phenotype (57):
- ANP1 (Anp1p): null, heterozygous diploid, systematic mutation set PMID:14718172
- ANY1 (Any1p): null, heterozygous diploid, systematic mutation set PMID:14718172
- ARP6 (Arp6p): null, heterozygous diploid, systematic mutation set PMID:14718172
- BNI1 (formin BNI1): null, heterozygous diploid, systematic mutation set PMID:14718172
- CAP2 (F-actin-capping protein subunit beta): null, heterozygous diploid, systematic mutation set PMID:14718172
- CDC12 (septin CDC12): null, heterozygous diploid, systematic mutation set PMID:14718172
- CKA1 (casein kinase 2 catalytic subunit CKA1): null, heterozygous diploid, systematic mutation set PMID:14718172
- FYV10 (glucose-induced degradation complex subunit FYV10): null, heterozygous diploid, systematic mutation set PMID:14718172
- GCD1 (translation initiation factor eIF2B subunit gamma): null, heterozygous diploid, systematic mutation set PMID:14718172
- GCD6 (translation initiation factor eIF2B catalytic subunit epsilon): null, heterozygous diploid, systematic mutation set PMID:14718172
- GFA1 (glutamine--fructose-6-phosphate transaminase (isomerizing) GFA1): null, heterozygous diploid, systematic mutation set PMID:14718172
- GPP1 (glycerol-1-phosphatase GPP1): null, heterozygous diploid, systematic mutation set PMID:14718172
- HIP1 (histidine permease): null, heterozygous diploid, systematic mutation set PMID:14718172
- HIR2 (Hir2p): null, heterozygous diploid, systematic mutation set PMID:14718172
- MAE1 (malate dehydrogenase (oxaloacetate-decarboxylating)): null, heterozygous diploid, systematic mutation set PMID:14718172
- MAY24 (May24p): null, heterozygous diploid, systematic mutation set PMID:14718172
- MET30 (ubiquitin-binding SDF ubiquitin ligase complex subunit MET30): null, heterozygous diploid, systematic mutation set PMID:14718172
- MIY3 (Miy3p): null, heterozygous diploid, systematic mutation set PMID:14718172
- MRX8 (translation initiation/elongation factor MRX8): null, heterozygous diploid, systematic mutation set PMID:14718172
- NOG1 (putative GTPase NOG1): null, heterozygous diploid, systematic mutation set PMID:14718172
- PEX5 (Pex5p): null, heterozygous diploid, systematic mutation set PMID:14718172
- PMT6 (dolichyl-phosphate-mannose-protein mannosyltransferase PMT6): null, heterozygous diploid, systematic mutation set PMID:14718172
- RGI2 (Rgi2p): null, heterozygous diploid, systematic mutation set PMID:14718172
- RNQ1 (prion domain-containing protein RNQ1): null, heterozygous diploid, systematic mutation set PMID:14718172
- RPB2 (DNA-directed RNA polymerase II core subunit RPB2): null, heterozygous diploid, systematic mutation set PMID:14718172
- RPB3 (DNA-directed RNA polymerase II core subunit RPB3): null, heterozygous diploid, systematic mutation set PMID:14718172
- RPB7 (DNA-directed RNA polymerase II subunit RPB7): null, heterozygous diploid, systematic mutation set PMID:14718172
- RPL12A (60S ribosomal protein uL11 RPL12A): null, heterozygous diploid, systematic mutation set PMID:14718172
- RPL21B (60S ribosomal protein eL21 RPL21B): null, heterozygous diploid, systematic mutation set PMID:14718172
- RPL24A (60S ribosomal protein eL24 RPL24A): null, heterozygous diploid, systematic mutation set PMID:14718172
- RPL24B (60S ribosomal protein eL24 RPL24B): null, heterozygous diploid, systematic mutation set PMID:14718172
- RPL26B (60S ribosomal protein uL24 RPL26B): null, heterozygous diploid, systematic mutation set PMID:14718172
- RPL28 (60S ribosomal protein uL15 RPL28): null, heterozygous diploid, systematic mutation set PMID:14718172
- RPL34A (60S ribosomal protein eL34 RPL34A): null, heterozygous diploid, systematic mutation set PMID:14718172
- RPL7A (60S ribosomal protein uL30 RPL7A): null, heterozygous diploid, systematic mutation set PMID:14718172
- RPP0 (60S ribosomal protein uL10 RPP0): null, heterozygous diploid, systematic mutation set PMID:14718172
- RPP2A (ribosomal protein P2 RPP2A): null, heterozygous diploid, systematic mutation set PMID:14718172
- RPP2B (ribosomal protein P2 RPP2B): null, heterozygous diploid, systematic mutation set PMID:14718172
- RPS25A (40S ribosomal protein eS25 RPS25A): null, heterozygous diploid, systematic mutation set PMID:14718172
- RSB1 (phospholipid-translocating ATPase RSB1): null, heterozygous diploid, systematic mutation set PMID:14718172
- RSM25 (mitochondrial 37S ribosomal protein mS23 RSM25): null, heterozygous diploid, systematic mutation set PMID:14718172
- SAM1 (methionine adenosyltransferase SAM1): null, heterozygous diploid, systematic mutation set PMID:14718172
- SKI2 (SKI complex RNA helicase subunit SKI2): null, heterozygous diploid, systematic mutation set PMID:14718172
- SPO22 (Spo22p): null, heterozygous diploid, systematic mutation set PMID:14718172
- STE20 (mitogen-activated protein kinase kinase kinase kinase STE20): null, heterozygous diploid, systematic mutation set PMID:14718172
- THS1 (threonine--tRNA ligase THS1): null, heterozygous diploid, systematic mutation set PMID:14718172
- TIR3 (Tir3p): null, heterozygous diploid, systematic mutation set PMID:14718172
- VMA3 (H(+)-transporting V0 sector ATPase subunit c): null, heterozygous diploid, systematic mutation set PMID:14718172
- VMA4 (H(+)-transporting V1 sector ATPase subunit E): null, heterozygous diploid, systematic mutation set PMID:14718172
- VMA7 (H(+)-transporting V1 sector ATPase subunit F): null, heterozygous diploid, systematic mutation set PMID:14718172
- XDJ1 (Xdj1p): null, heterozygous diploid, systematic mutation set PMID:14718172
- YGR190C: null, heterozygous diploid, systematic mutation set PMID:14718172
- YIL012W (uncharacterized protein): null, heterozygous diploid, systematic mutation set PMID:14718172
- YIL032C: null, heterozygous diploid, systematic mutation set PMID:14718172
- YLR184W: null, heterozygous diploid, systematic mutation set PMID:14718172
- YLR225C (uncharacterized protein): null, heterozygous diploid, systematic mutation set PMID:14718172
- YOR131C (putative haloacid dehalogenase-like hydrolase): null, heterozygous diploid, systematic mutation set PMID:14718172

Phenotype: resistance to chemicals: decreased (procaine)
Parent terms: is a resistance to chemicals: decreased
